Gene set: TG(20:3(5Z,8Z,11Z)/24:0/24:1(15Z))
Species: Homo sapiens
Database: Harmonizome dataset HMDB Metabolites of Enzymes
Link: http://www.hmdb.ca/metabolites/HMDB50979
Set type: metabolite
Association: protein-metabolite associations by manual literature curation
Measurement: association by literature curation

Genes (34):
LPL, MOGAT1, APOA4, LIPC, CPT2, CEL, LIPA, DGAT2, CPT1B, CETP, LIPE, APOA5, PNPLA3, PNPLA4, P4HB, PLB1, PNLIPRP2, MOGAT2, MOGAT3, APOB, LIPG, SLC27A1, DGAT1, CES1, CD36,
APOE, LIPF, MTTP, APOC3, CPT1A, PNLIP, MGLL, PNLIPRP1, APOA1
